Disease: seizures, benign familial infantile, 5
Species: Homo sapiens
Database: GenCC gene-disease validity submissions
Identifier: MONDO:0014903

Genes (1):
- SCN8A (sodium voltage-gated channel alpha subunit 8): strong (autosomal dominant, Labcorp Genetics (formerly Invitae)) PMID:27210545 PMID:27875746
